# RSBN1L-AS1

Organism: Homo sapiens
Source: miEAA, NPInter mature

microRNAs (9):
hsa-miR-208b-3p hsa-miR-499a-3p hsa-miR-208a-3p hsa-miR-542-3p hsa-miR-324-3p hsa-miR-214-5p hsa-miR-613 hsa-miR-140-3p hsa-miR-532-3p
